PMC9661444-mmc2.xlsx-up METTL3 OE Vs Control-Unnamed 4
Homo sapiens, Enrichr library Rummagene signatures

Study: PMC9661444
Set type: gene sets mined from supplementary tables of open-access papers
Resource: https://rummagene.com/

Labelled up (318):
RTN4RL1 NUP50 NEK2 ZNF526 ZNF292 TRAK1 NAV1 ARHGAP39 NACC1 GPRC5A DALRD3 LURAP1 NHERF2 ZNF672 ATP6V0E2 ZHX3 CHFR NSL1 UPF3B FEM1A PLAT NCLN SGPP2 SHROOM1 EEF2KMT
EOLA2 PUS1 NQO1 GOLGA2 INCENP COL4A1 MDM4 SNX25 GNPTAB ADM GNB5 MAML1 WRNIP1 SLC12A4 ZNF665 SIAE MT-ND5 PRKAB1 SPATA7 PPP1R35 NUP98 PRKAR2A TDP1 XIAP PMEPA1
FBXO41 SNX19 SIMC1 BCORL1 KTN1 BAZ2A ARAF RIN2 TRIP6 RMND5A MOV10 CSNK1G2 PTOV1 RABEPK TMEM267 CDK5 INTS1 IRS1 PIGU SCAND1 CLUH ARHGAP45 RNF121 SVIL CASC3
CRK MTHFR FER PHACTR2 R3HDM2 MRPS2 DLST SMG1 UQCRB ZCWPW1 DNPH1 ZBTB11 CHEK1 SYT12 FLOT2 SCAP TBC1D13 CYB561D2 RBM42 ALG11 ANKLE2 IGF2BP1 ENTPD6 KCNAB2 PAQR4
MCFD2 MBD6 MAGI3 COL7A1 WDR81 RARS1 ST3GAL2 ZNF384 CENPE PRRC1 MYO9A FBH1 ZNF347 THOC3 FOXO3 CLYBL SAMD4A WDR89 HMBOX1 JADE2 CSK STIM2 SFMBT1 KLF7 RPUSD3
PIGM EXOSC1 TM7SF2 UTP14C PCMTD1 NDUFAF5 DNAAF10 SLC7A1 DENND2A NDUFA12 CDC42EP4 ADARB1 NTN1 SH3BP5 TRIM36 PTPRE TRAF2 DNASE1 PALB2 ETV6 FLAD1 SEC31A CLCN7 BLOC1S1 IFIT2
PLEKHG2 POGK TTC39C RBPJ SPRED2 PIP5K1C CCM2 SPTLC2 EGLN2 MFAP3L MGRN1 ADAMTSL5 MLLT3 UBFD1 GLCE DCXR PARP2 MYO5A YLPM1 MAP1A NLRC5 ZDHHC23 MON1B RIN3 STARD13
ATP1B1 ERCC1 METTL4 C1RL PCNX2 UTP14A EPB41L2 RIBC2 GOLPH3L GRIPAP1 CAPZA1 NAT9 PGS1 NCOR2 LRFN1 FAM86B2 ARID4A PSEN2 GRK6 FBXO6 NAGK ATXN7L1 TMEM192 NME6 NCOA5
ZNF207 SRRM1 CREBBP HIVEP3 BABAM1 PNN TUBGCP6 ZNF18 FAM222B DLX4 CCDC69 TGFBRAP1 AJUBA DENND5B NQO2 PLCG1 BIRC8 JAGN1 CYB5R5 SLFN5 CCDC112 TNK2 KMT5A RNF217 PI4KB
SCO2 RAB11FIP1 KLC2 MATR3 FOXP4 AMER1 KIAA0408 CDK5RAP1 BCR SHB FJX1 CD82 ZNF652 SEMA4D VMP1 SPG7 ZC3H12C ARID2 ZNFX1 HIPK3 RERE LY6K FZR1 SPECC1L POU2F2
KIAA0753 MRPL53 RAB11FIP2 ITGB3 NEDD4L ZNF579 GPRC5C HNRNPU SMARCD1 RAPGEF1 CEP152 NTHL1 MATCAP2 DIAPH1 PLEKHB2 PKD1 ZNF160 TSR1 PPP6R2 KCMF1 OGDH PPHLN1 NEK3 STK25 ZFHX3
POLD1 TET2 ZNF398 GRAMD2B HIVEP2 DIPK2A EOLA1 ASPM PNPLA2 PPP1R9A SMPD4 ESYT2 PIK3R1 MOGS REPIN1 ALKBH7 KLHL21 AMOTL2 TMED8 RSPRY1 CTIF NAP1L1 DPAGT1 ARHGEF4 DLG5
NAIF1 SRF CIC FAM86B1 CACNB1 RGS20 ATAD5 VPS26B OSBPL2 ZSCAN2 CACHD1 TRIM68 PUS10 TACC2 DNAJC6 WWP2 GMPR2 DTNBP1
